Organism: Caenorhabditis elegans
Source: WormEnrichr library RNAi Phenotypes WormBase 2018
Set type: genes associated with a phenotype

Genes (21):
eif-2alpha, eif-4A3, glp-1, htz-1, hut-1, lit-1, med-1, med-2, mex-1, mom-2, mys-1, pal-1, pha-4, pie-1, pqn-83, set-23, skn-1, sknr-1, spn-4, ssl-1, wrm-1

Gene set: no pharynx WBPhenotype:0001646
